# Adam28

Organism: Mus musculus
Source: miEAA, miRTarBase mature

microRNAs (6):
mmu-miR-129-1-3p, mmu-miR-129-2-3p, mmu-miR-3064-5p, mmu-miR-3085-3p, mmu-miR-3087-3p, mmu-miR-3470b
